Set: response to catecholamine
Species: Homo sapiens
Database: Harmonizome dataset GO Biological Process Annotations 2025
Description: Any process that results in a change in state or activity of a cell or an organism (in terms of movement, secretion, enzyme production, gene expression, etc.) as a result of a catecholamine stimulus. A catecholamine is any of a group of biogenic amines that includes 4-(2-aminoethyl)pyrocatechol [4-(2-aminoethyl)benzene-1,2-diol] and derivatives formed by substitution. (Gene Ontology, GO_0071869)
Link: http://amigo.geneontology.org/amigo/term/GO:0071869
Set type: biological process
Association: gene-biological process associations from curated gene annotations
Measurement: association by literature curation

Genes (7):
ADCY6, DRD1, DRD5, GNAS, GNB1, GNG2, NR4A3
